# TBC1D4

Organism: Homo sapiens
Source: miEAA, NPInter mature

microRNAs (39):
hsa-miR-1225-3p, hsa-miR-1246, hsa-miR-1264, hsa-miR-137-3p, hsa-miR-140-3p, hsa-miR-142-3p, hsa-miR-144-3p, hsa-miR-186-3p, hsa-miR-199a-3p, hsa-miR-199b-3p, hsa-miR-20b-3p, hsa-miR-218-1-3p, hsa-miR-219a-1-3p, hsa-miR-222-3p, hsa-miR-223-3p, hsa-miR-23a-3p, hsa-miR-3129-5p, hsa-miR-3155a, hsa-miR-3183, hsa-miR-34a-3p, hsa-miR-4252, hsa-miR-4263, hsa-miR-4310, hsa-miR-466, hsa-miR-484,
hsa-miR-493-5p, hsa-miR-508-3p, hsa-miR-511-5p, hsa-miR-513a-3p, hsa-miR-548g-3p, hsa-miR-548x-3p, hsa-miR-602, hsa-miR-603, hsa-miR-630, hsa-miR-664a-3p, hsa-miR-7-2-3p, hsa-miR-877-3p, hsa-miR-93-3p, hsa-miR-936
